# Golgi cis cisterna membrane

Organism: Xenopus laevis
Source: Gene Ontology annotations
Aspect: cellular component
Evidence codes: ISS sequence or structural similarity

The lipid bilayer surrounding any of the thin, flattened compartments that form the cis portion of the Golgi complex.

Genes annotated directly (2):
- slc30a7.L (solute carrier family 30 (zinc transporter), member 7 L homeolog): located in, ISS
- slc30a7.S (solute carrier family 30 (zinc transporter), member 7 S homeolog): located in, ISS

Identifier: GO:1990674
Synonyms: cis-Golgi cisterna membrane; Golgi apparatus cis cisterna membrane
Parent terms: is a Golgi cisterna membrane; part of Golgi cis cisterna
